Organism: Caenorhabditis elegans
Source: Gene Ontology annotations
Aspect: molecular function
Evidence codes: IBA biological aspect of ancestor

Genes annotated directly (1):
- fic-1 (Protein adenylyltransferase fic-1): enables, IBA

GO term: protein adenylylhydrolase activity
Catalysis of the reaction: adenylyl-protein+ H2O = adenylate + protein; mediates the removal of an adenylyl (adenosine 5'-monophosphate; AMP group) from specific residues of target proteins.
Identifier: GO:0044603
Synonyms: protein deAMPylase activity; protein deAMPylation activity
Parent terms: is a phosphoric diester hydrolase activity; is a catalytic activity, acting on a protein
